GMP synthase (glutamine-hydrolyzing) activity
Arabidopsis thaliana, Gene Ontology annotations

Catalysis of the reaction: ATP + XMP + L-glutamine + H2O = AMP + diphosphate + GMP + L-glutamate + 2H+.

Identifier: GO:0003922
Parent terms: is a carbon-nitrogen ligase activity, with glutamine as amido-N-donor
Child terms with annotated genes: GMP synthase activity (2)
Aspect: molecular function
Evidence codes: IEA electronic annotation

Genes annotated directly (1):
- AT1G63660 (GMP synthase (glutamine-hydrolyzing), putative / glutamine amidotransferase): enables, IEA

Further genes annotated to more specific terms (1):
AT1G70570
